CCT2
Homo sapiens, Enrichr library BioPlex 2017

Set type: proteins that physically interact with the named protein or belong to its complex
Resource: http://bioplex.hms.harvard.edu/

Genes (78):
DCAF4, COP1, TXNDC9, TUBB2B, KLHL33, SEC31B, ACTR3B, MLST8, KDM4B, DCAF11, GANAB, GNB5, TUBA3E, CCT7, PNPLA5, HDAC1, MAPK10, DCAF8, TUBA3C, KLHDC8A, TUBAL3, MAPK15, TBL1Y, EIPR1, TTLL3,
LRRC10, WDTC1, TUBB2A, ACTL6A, WDR5B, TUBG2, SMOX, KLHL34, PPP2R2C, THOC3, WDR77, CDK10, TYW2, ODF1, POC1B, STRADB, FBXW4, LCMT2, CDK11A, ACTR3, ATP6V1B1, DDB2, BUB3, DYNC2I2, WDR86,
PNPLA1, ACTR1B, THBS3, CCT3, DCAF10, TUBB, HCFC2, TTLL9, PLB1, CELA1, DNAI2, POC1A, DCAF7, DCAF5, P4HA2, GATD1, WDR83, ANGPTL7, TUBA1B, RAP2C, PEX7, WDR37, HDAC11, ACTBL2, GNB2,
KBTBD4, FYCO1, KLHDC2
